Transcription factor: SCRT2 (scratch family transcriptional repressor 2)
Species: Homo sapiens
Database: ChEA3 tissue library, ovary
Content: genes co-expressed with the factor in samples of this tissue

Co-expressed genes (300):
RNF4, HNRNPA1P33, TUBAP1, RP11-174F8.1, WFIKKN2, SAPCD2P1, FYB1, CICP17, RP11-973N13.2, MEIS3, TUBB8B, NUS1P3, RP11-307E17.11, CLRN1, GIMAP6, ZNF629, ARSLP1, CHCHD3P3, MKRN2OS, ARID3C, RP11-432M8.3, CROCCP4, HNRNPA1P60, SOX9, IGKV3D-31,
CFAP58, RP11-1348G14.7, PRKXP1, CHCHD2P2, CACNG3, TTC9B, RP11-383J24.2, AIFM3, RP11-321E2.9, NECTIN1, RP11-476I15.6, RP13-26D14.2, ZBTB24, RP11-274J2.1, NAXE, RP11-321E2.8, GOLGA6L11P, BOLA3P3, LINGO1, AC005014.5, CPNE2, HBM, IGLVIVOR22-2, RBP2, SP2,
RP11-646I6.3, PRKCG, RPL29P24, CYP4F24P, CTC-273B12.7, HNRNPA1P39, AC009133.23, RP11-8L18.3, CYLC2, KNCN, GP5, CILK1, CIBAR1P1, KCNK10, PDPK2P, ELOVL6, PHF21B, RP11-432M8.4, RP11-321E2.2, RP11-330M2.4, RP11-598O12.1, GOLM2P1, MAP4K5, CTC-559E9.9, EPHB3,
WTIP, WDR38, MBTD1, ATP6V0A2, DNAAF3, RP11-104G3.7, IGHV3OR15-7, RHBDF2, RAB1A, RP11-347H15.6, RHBDL2, ISLR2, GSTT2, GPX6, PRDM11, H2AC15, EFL1P1, RP11-15J10.8, RND2, RP11-511P7.4, SALL4P2, PMF1-BGLAP, RP11-64B16.2, RP11-467J12.3, SLC2A10,
PGBD5, RPS27P26, POLM, HNRNPA1P7, LDHBP1, ANO7, SLC25A38P1, INSM2, PLIN5, RP11-876N24.1, CC2D1B, RP11-428L21.2, ARL4AP2, TFAP2D, KRT8P37, METTL15, TCF20, HLA-G, SNX25, LCN12, CNTFR, FAM78A, AC130360.8, RP13-580B18.2, TSSK6,
TPGS1, SUSD1, ARHGEF1, RP11-565P22.6, DRD4, EDF1, PATL2, LRRC75B, TTC22, RP11-432M8.9, AC097374.2, LRRD1, AURKC, CD244, IRX6, DEFA1, HUNK, TMCC2, SCRG1, H3P4, IKBKGP1, EMILIN3, GOLGA6L17P, RPL17P1, SDHAF1,
NINJ2, AC009299.5, CILP, TOM1, RARRES2P4, SULT4A1, CCDC22, HSPA1B, MAPK11, AARS2, UNC45B, CA7, RP11-139E19.2, MYBBP1A, PILRB, SETD2, AMER1, RP11-1023L17.2, UBP1, IGSF9B, RP11-175B9.2, PRSS46P, RP11-191H23.1, CIPC, RP11-365H23.1,
PNMA6B, ACTL6B, RP5-1057J7.1, PMS2P7, PPP1R12C, AF146191.1, RP4-796I17.5, MTCO1P40, RNF166, MON1A, NEK8, COX5BP3, RP11-435F17.3, NELFE, EIF2B4, DDX43, RP4-551E13.2, SPATA20, RTBDN, MEGF11, TLCD3B, AC096582.8, CHADL, POU5F1P3, RABGAP1L,
NOD1, ZSCAN2, CCDC107, ACY3, BTN2A2, GRAMD4P8, SEPTIN3, RP11-214O14.1, SEC61A2, DOCK8, TAOK2, SYT17, AC093724.2, GABRB3, CYP4F11, RP11-395P16.1, RPS18P1, RPL29P7, RP11-12A20.6, CHST5, CTD-2574D22.6, KCNH2, SIM2, CHRNB4, PCDHGB2,
LA16C-60H5.7, SEZ6L, SRRM3, ATP13A2, TEX2, YEATS2, RP4-756H11.4, GUSBP3, CHST8, ALOX5, LZTR1, RP3-342P20.2, RBM43P1, C10orf53, MTERF4, TET1, PYCARD, ARMC2, SNCAIP, PIF1, HNRNPA1P50, PCDHGB8P, DZIP1L, SAP130, RP11-112L18.1,
PDLIM3, ALDH16A1, MARCHF6, KB-1205A7.1, CDH7, HLA-DRB8, PCDHA8, TMEM198B, RPL7P41, IQCN, SLC30A3, IRF2, EPHB6, LRCH3, OLFM1, ARL11, SLC37A2, TTC7B, KRT83, STAG3L3, MARCHF3, AP1G2, KCNH3, SRMS, ANKS6,
KCNJ11, RP11-481A20.8, SPIRE1, NXPH3, E2F3P1, PCDHA2, HRK, PDZRN3, IGDCC3, ITGA1, RANBP1, SOWAHA, SCRT1, PPIAP25, WSCD1, CHRNB2, ATXN2, SKI, AC241585.1, E2F8, ZNF17, CCSER2, WT1, OLR1, MTND2P28
